Organism: Homo sapiens
Source: GenCC gene-disease validity submissions

Genes (1):
- GYS1 (glycogen synthase 1): definitive (autosomal recessive, ClinGen) PMID:15282316 PMID:17928598; strong (autosomal recessive, Genomics England PanelApp); strong (autosomal recessive, Labcorp Genetics (formerly Invitae)) PMID:15282316 PMID:16306363; supportive (autosomal recessive, Orphanet); 1 more

Disease: glycogen storage disease due to muscle and heart glycogen synthase deficiency
Identifier: MONDO:0012693
